# slow cell growth during recovery from nitrogen starvation

Organism: Schizosaccharomyces pombe
Source: PomBase single-locus phenotype annotations

A cellular process phenotype in which cells elongate more slowly than normal when the cells are returned to nitrogen-rich medium following nitrogen starvation.

Genes whose perturbation gives this phenotype (1):
- arp3 (ARP2/3 actin-organizing complex actin-related protein subunit Arp3): arp3-c1 (amino_acid_mutation, Not assayed or wild type, microscopy) PMID:8978671

Identifier: FYPO:0002863
Synonyms: slow cell growth during recovery from nitrogen depletion; slow cell growth during recovery from nitrogen deprivation
Parent terms: is a abnormal cell growth rate
